# glucokinase activity

Organism: Aspergillus nidulans FGSC A4
Source: Gene Ontology annotations
Aspect: molecular function
Evidence codes: IBA biological aspect of ancestor; IEA electronic annotation; ISS sequence or structural similarity

Catalysis of the reaction: ATP + D-glucose = ADP + D-glucose-6-phosphate.

Genes annotated directly (4):
- ANIA_04255 (hexokinase hxkC): enables, IBA
- ANIA_02180 (protein xprF): enables, IBA
- hxkA: enables, IBA; IEA; ISS
- ANIA_02638 (hexokinase hxkB): enables, IBA

Identifier: GO:0004340
Parent terms: is a hexokinase activity
